Organism: Mus musculus
Source: MSigDB 2026.2.Mm, Mammalian Phenotype Ontology

Members (11):
Gt(ROSA)26Sor, Ctf1, Gcg, Gdf11, Tlr3, Brd2, Akt2, Lep, Cpe, Pax2, Bad

Gene set: MP_INCREASED_PANCREATIC_ISLET_NUMBER
increase in the number of the clusters of hormone-producing cells that are scattered throughout the pancreas
Exact source: MP:0009167
